ZEB1 (part 2 of 3)
Homo sapiens, Harmonizome dataset ENCODE Transcription Factor Targets

zinc finger E-box binding homeobox 1. This gene encodes a zinc finger transcription factor. The encoded protein likely plays a role in transcriptional repression of interleukin 2. Mutations in this gene have been associated with posterior polymorphous corneal dystrophy-3 and late-onset Fuchs endothelial corneal dystrophy. Alternatively spliced transcript variants encoding different isoforms have been described.[provided by RefSeq, Mar 2010] (NCBI Entrez Gene Database, 6935)

Link: http://www.ncbi.nlm.nih.gov/gene/6935
Set type: transcription factor
Association: target gene-transcription factor associations by binding of transcription factor near transcription start site of gene
Measurement: transcription factor DNA-binding by ChIP-seq

Genes, continued:
ACY3 EXOSC6 LGALSL ATXN1 ERICH5 DCTD SNORA61 SMC6 HNRNPA1L2 ADO MRPL33 H2AC7 MTMR10 SLC16A10 RNASET2 DTX4 HPS4 RAB8B SKAP1 BTBD19 RRP1B ABCA2 LAD1 MPLKIP RAB8A
RANBP10 CIP2A GLYR1 UBE2F-SCLY PLLP RMND5B ATP5F1C SOD1 C14orf132 PTAR1 GLB1L2 HEBP2 ATP6V1G1 BLCAP XPO7 RRP9 H3C12 GART SLC5A5 PGM3 PUDP HDAC8 NIPAL1 KIF9 SCAI
HCST PALB2 VPS37A LCA5L GATAD2B MIR1260B TIGD6 RCE1 MOSPD3 C1GALT1C1 CLASP1 PHF1 SERAC1 CASP6 RAB11FIP1 PFKL RPL22 ABLIM3 ABHD11 DROSHA SRSF3 MIR3689E OAZ1 PLA2G4C EDEM1
SEPTIN8 NUFIP1 LY6E-DT ST7-AS1 BLOC1S2 COX7C PRDM10-DT IFNLR1 SLC9B1 SNORD68 ARFGEF3 NUP50 ATL3 ATP5PO RTTN ZSCAN12 PPM1K UQCR11 YRDC PRSS22 KDM5C HAGH INTS14 MOB3B PDZD7
SEC22B LYPD6B SLC25A40 HERC1 OSBP2 HCG18 PRKAB2 H2AC11 TESK1 FLNA DGKH SENP3-EIF4A1 ZFP90 ZFTRAF1 RABGAP1L FANK1 IRF2BPL MSANTD4 MIR3939 EMP3 FUS C6orf120 SH2D3C SART1 CYP20A1
TRMT10B ZNF805 CD70 PSMA6 AFF4 RNF34 TIMCC ZNF296 C17orf75 DCTPP1 DPH1 KHDC1 PPP3CA JAGN1 ZDHHC23 ARPC1A SMARCA5 ZSWIM6 ZRANB3 DGKQ CSAD SLC39A8 H4C9 ZNF837 H1-10
P4HA2 TMED3 DNASE1L2 TINAGL1 ARL6IP1 SPRED1 SH3GL1 CAMTA2 ERLIN2 SRP68 SIN3B FAM20B RBKS MRPL1 NHEJ1 HIRIP3 GBE1 HES7 POLR1D UGDH RPP38-DT H4C11 ASPSCR1 STX16 ETHE1
PPM1G COMMD9 TSLIG3C GEMIN8P4 COG5 IL17RB SOCS3 WRNIP1 AHCY ALAS1 NAP1L1 FZD1 KRTCAP2 DHPS TOB1 DNAJC10 RBM12 PEX6 METTL17 MTRR NFKB2 COA6 C9orf72 RBM25 CDK6
UBR4 LOC100289361 CACNA1E COMMD7 ZFAS1 YAE1 ATM POGLUT3 WDR1 CEP135 MTRES1 FAM120B PGRMC1 HSDL2 SLC38A9 IDH3B LRRC45 EIF4ENIF1 TAF1D LOXL3 AHR RASA2 ALG3 CUL9 FIBP
KCTD20 PSEN1 DNLZ MCPH1 MED14 RNF139 TUBGCP2 RIPK2 LPIN1 RNF10 H2AJ SFT2D2 LOC100288748 HARBI1 CD55 LOC100507217 BLK ABHD5 PDXK FLCN CLN3 RING1 CNPY4 SNHG12 TP53
NPL TMEM167B SRSF1 GTPBP2 CCDC110 ZKSCAN8 DIAPH1 ACBD3 LIN37 MED30 CCDC59 IGFBP3 PHAF1 PPP2R5B FIGNL1 NODAL BECN1 ARRDC1 JAK2 STING1 ZNF787 ARL8A CATSPERG SNHG32 CDK4
LRRC61 MAF1 NOLC1 ILKAP BCL9L EML3 CDHR2 TNFAIP8 MRPS27 CDK12 ANKRD29 SP4 PRICKLE4 PIGV RUBCN ME1 PRIM1 KLHL28 RGL2 STAG3L4 LEPR LYAR MIR4449 USP42 TUT1
APBB2 ANGEL1 LOC400958 ACP6 ANKRD49 DNAJB12 ASTL TENT4B N4BP2L1 ATG3 DNASE1L3 ZNF557 LOC100287944 SNORD26 TNPO3 MTFR1 DZIP1L ZNF70 TRIM9 KATNBL1 NRARP CIRBP ZNF382 BLOC1S5-TXNDC5 SAT1
HSBP1L1 MIS18BP1 ARRB2 TM7SF2 GNAI2 HIKESHI UEVLD MED6 MTCH1 NRG2 ZNF596 MCM2 ZBTB41 CARINH TAGLN2 MTIF2 INTS11 SMYD2 PRUNE1 P4HTM HES4 NBR1 GPX2 CEP57L1 NDUFAF6
CXorf58 MKI67 TMEM243 WDR11 IYD VCP MIR4750 FNBP1 KPNA1 ADCY3 CAMLG H2AC20 SPATC1L HINT1 KCNH8 KIF1C GPATCH1 PTGER4 FLJ37035 ARMH4 NUTF2 TUFT1 STUB1 PGBD2 RND1
DHX38 CLN8 N4BP3 DLEU1 NPNT ZNF569 ERMARD TNFRSF1A SYT8 TTLL4 PLEKHO2 RAP2C POLR2E RSRC1 EME2 ENTPD6 HPN NGRN CASC2 PCBD2 GID8 ZNF630 ARMH3 CHST7 TENT4A
DYNLRB1 PNPO SCIMP TP53TG1 PDCL3 SIRAL1 HMGCR C18orf32 SESN1 LSM3 ERCC6L2-AS1 SDCCAG8 SPCS2 ZNF335 TIGAR CACFD1 MRPS24 PIF1 HIC1 FAM234B GPX1 TCEAL3 RPL13AP5 SLC20A1 DDI2
PEX11B H3C4 ZFAND4 DOK1 ADAM19 ATG13 FZD5 INAFM1 RPS3 PCNT TMC8 EEF1B2 CFP CENPO ABCB8 C1orf220 EXT2 LUC7L ADAT1 MIR3648-1 CFAP210 TMEM131 TMEM192 CPT2 CLP1
CDH3 USO1 CCDC62 ZBTB17 KCMF1 FHOD1 CCDC134 TMEM39B HTR5A SHKBP1 NDUFV3 LCOR RPP40 MBTPS1 ADSL AIP ZBTB44 EIF2B2 WASHC5 TLR2 EIF4H PSAP NSMCE1 ZMYND19 OXNAD1
PACS1 PCIF1 SLC51A KIF18B SNORA37 FNIP1 MLH3 GNMT SCCPDH FBF1 EIF2D SLC43A2 SERTAD2 NDC80 LIMD1 CLIP1 APOA2 PPP1R27 USP12 FAM185A PDK3 WNT9B DUSP6 CEBPG CGAS
CD46 SFMBT1 GPR132 SERINC3 LIG4 DSTN EDRF1 DNAJC30 POM121L2 BAG5 KIF15 GSS YTHDF2 LACC1 ZNF721 RFESD GLCE LOC100130417 WBP2NL SLC6A11 MAP3K5 MRPL38 ZC3H12A EIF2B5 ZNF274
ACHE TMEM200B BLOC1S3 MRPL27 BKGD SQSTM1 ANKRD39 COL6A4P1 CES2 HEXA AP2S1 PHOSPHO2-KLHL23 CAMKK1 FOXRED2 ARFGEF2 TSN NPPB SSH3 VPS18 HDAC1 OXSM SLC25A42 SRPRA BUD13 FKRP
FAIM PPFIBP1 CFAP410 SLC11A2 TPI1 ZBTB14 GSTZ1 DERL1 VDAC3 AP2B1 PPP3CC PPP1R21 ATE1 CNDP2 GFOD2 MTRFR SNRK TMSB15B BHLHE40 SNORA26 GOSR1 CBFB PATZ1 DNAAF5 KIN
SLC7A11 DDX54 RPL18A LOC100507600 VKORC1 H2AC21 TBCB ITPRIPL2 GRPEL1 CDH1 LNPEP XKRX PCGF5 CLEC17A MEF2A IRGQ MINDY3 KDM4C TAMM41 ZSCAN30 PODNL1 ZNF761 EIF2B3 MKKS PTPN12
NUFIP2 SUCLG1 SCAND3 SPIN3 HMGXB4 MIR3944 HINT3 SMIM26 NUBP2 POFUT1 MIR3689A COL19A1 ADGRA2 DHX34 GFM2 RSPH1 TBC1D5 TSC1 NUDT17 TMEM132A NDUFA1 GDF9 TUBGCP4 INTS4 SZT2
TRIP4 ACACA ZKSCAN1 THRB ZNF746 PFAS ZFP62 ANKRD46 DDHD2 TREH GYPC MIR3199-1 MORN2 PTDSS2 C1orf122 ACOXL DCP2 SRD5A1 COQ7 GPR160 DAPK1 MYL5 TEP1 DDX28 ERN1
TRPT1 ANKRD31 CHTF8 LINC00239 NAB1 TMEM43 FSTL3 DDX27 KLF9 TTLL1 RGS19 FANCA FAM3C EMID1 GALNT18 SLC75A1 RAMAC KIAA1328 DEF8 KLHL22 REEP6 ST6GAL1 DGKZ MCF2L-AS1 POLB
TPR PPP4R3A MAIP1 BMS1P4 ZNF580 NR0B2 CMPK2 ZNF487 NR2C2 DORIP1 CSNK1D SLC30A1 TBC1D9B ALG5 CASP8AP2 PATL1 LGMN CDT1 PPP1R26 PFKFB3 SAMD10 CEP95 AHSA2P KLHL24 AGPS
SLC37A3 FAM24B GMPR2 ARPC4 SNX5 ERLIN1 STARD7 ZNF446 D2HGDH TIGD4 ARF4 ZNF878 RGS16 SFT2D3 MAP4 ZNF767P MRPL34 UACA YARS1 MIR4683 GCSAM ZNF224 CDC73 ZNF143 VCF2
PKIG IFNAR1 CHCHD2 IKZF5 PGLS FAAH2 SORBS3 WDR4 SIL1 GCDH RETREG1 TOMM20L ID1 GBA1 CHD8 CTSA PACC1 MIR3945 PARD6B PRKCE ATPAF1 N4BP2L2 RRS1 IRF1 NPAS4
PRR14L RPS15A KDM8 FKBP4 ATOH7 BTG2 NIPBL SENP1 SEMA4C ZNF627 BEND6 MOB4 CCDC106 RGCC HMBOX1 DDX46 DCAF11 UBTD1 HRAS SRSF2 GINS2 SEC31A P2RY11 TMEM45B CCDC122
PARPBP LUC7L3 CLPX UBA52 BTG1 PET117 IL6R C3orf52 ZBTB5 CALM3 CDYL2 RPS16 CAP1 GPR135 SNORD25 MVD PCGF1 ZNF600 MRPL10 NPLOC4 TMEM126B ZSCAN32 YWHAG LSS SWAP70
GUSBP5 RBM11 PRNP KCNE1 FAM111B PTRHD1 CBLC MED17 EMSY RAPGEF3 TMEM185B LPCAT4 GFOD3P UBA7 ARHGAP21 EIF1B ZNF846 PEX10 TIMM44 CCT6B FAM171B LPAR1 PBRM1 CYBC1 KCNH2
ANKRD13A PYCR2 MCOLN3 RNF44 FBP1 ATP5MF-PTCD1 DNAJC9 LAMB3 RPS8 CYFIP1 FANCI MZF1 PEG10 GPALPP1 ASF1B TIMM22 AIG1 DOK2 GSN MEGF8 CKLF MIR320B1 SETDB2 RBM45 FAM227B
SNORA6 MVP CTDNEP1 REV1 POP5 DBP ERAL1 PAFAH1B2 LRRC25 RGS9BP IPMK ENY2 ATXN1L IGSF23 PPARGC1B HINT2 PRELID3A TSNAXIP1 MIR3652 PALS2 SPATA2L BBS10 VAMP4 CDKN3 RPP38
FAM177A1 FLOT2 FSIP2 WDR73 NLN TCF12 YIF1A LRRC27 PPOX HTT-AS STYX LRRC56 PSCA ECHS1 TOPBP1 CBR4 MCM4 NBR2 MIR181B2 PIGN SUPT4H1 VPREB3 TFB1M RBMX SLIRP
PGS1 NRXN2 ESYT3 ARID3A FAM199X ZBED3 GMFB UBE2Q2P1 ERF LRRC49 FOXRED1 SQOR TRPV3 KRR1 C6orf132 MBD1 SNAPIN C9orf40 TP53I13 FLJ30679 PEDS1 COL22A1 ZNF460 TBCCD1 PTP4A1
ARHGAP12 RSPH3 MIR4716 COQ9 GPN3 DYM MORN1 MORC3 NTAQ1 TNFRSF13C ACTG1 PRC1 LOC728752 CPPED1 SLC6A6 GPR63 ABAT PCYOX1L RRP7A PIP4P1 CA11 ARPC1B TSACC KPNB1 EZH2
STK40 MAD2L1BP CA2 RND3 PMF1 CCDC50 SBF2 ZNF620 ZNF414 EPM2A ARMC12 ATP1B3 MAB21L4 NEU3 NAA20 KLC3 SCO1 ARG2 CLK4 ZNF395 BCAP31 CHCHD4 TSGA10 SLC27A4 TMEM131L
PLD3 ZCCHC9 GDI2 MSRB1 DIDO1 RAB19 MICAL1 NRROS RHEX MAP4K1 EXD2 RP9P APPBP2 SNORD45A PDLIM2 TRIM11 STMP1 MYO5C SFXN1 RABGEF1 RAB11FIP2 RFFL IL15 TIMM8B SMG7
ZNHIT6 MATCAP1 SEPTIN7P9 MYSM1 C2orf69 CEP170B RHEB MIR3175 STAMBPL1 C1orf174 INO80 HIF1A LOC646903 SOST GAA TRAPPC13 RAB3IP BCAP29 TOB2 SPRED2 TBPL1 MARCHF5 C22orf39 VPS8 SRPK1
ADPRM KIF1B XPC SETD3 CPT1B TBC1D17 GGTA1P NUMB ZNF780B EHD3 PLEKHA3 ARHGEF1 CREB3L4 TRAPPC9 MRPS5 RPLP2 TRIM13 VPS13A JADE1 ZNF570 HSF2 ITGB8 SRD5A3 PDS5A SLC16A14
TRIM59 COMMD5 ST20-MTHFS TOLLIP ARL5B JRKL RBM7 PLXDC1 RPS6KA1 FBXO5 CCDC85B ZBTB2 PSMB3 RPS6KA5 DSP EDN2 CDC42EP2 PARD3B RPS7 ZNF549 SAXO6 PBX3 NDOR1 ZNF687 ACBD6
PTPRH MZT2B IFT22 RCBTB1 EFNA1 NBPF3 PRPF19 FAM216A ZDHHC8BP DENR PIP4K2A PIGW TM9SF4 RAPGEF1 ZFP36 OASL NMRAL1 CAMSAP1 NDUFV1 NCAPD3 COX17 GNL3 ZNG1C MED21 DOCK8-AS1
EGR3 INAVA LRRC37A3 JMY NFATC4 SNAI3 PDSS1 PDE8A EIF3K ETF1 SLC1A4 AP3M1 CENPP MCM3AP-AS1 TAOK1 TRDMT1 CYSRT1 MAP3K7 MREG DAPK2 SPNS2 ATP6V1C2 HDGF ZNF594 KIF27
MED1 PDZD8 RNF8 YDJC IQCC BBX COA4 SH3YL1 AK4 DUSP14 PARP3 DDIT4 SLC52A2 MRPS31 GORASP1 CIAO3 NTMT1 UBE2QL1 GAPDH ZBED11 PIAS4 REPS2 MIR4462 CARS2 ALG10B
RHOA IFITM2 FAR1 STRA13 YIPF1 RFC5 CARMIL2 REPS1 SLC25A20 DHFR PREPL RYBP PTGIR PSMD13 EIF2A ANAPC13 PLAA BAZ2A KAZALD1 MKNK2 PLEKHA2 HADHB KAT6A HADHA SF3A3
MAU2 HEATR5A GPRASP3 BLTP3B RNF4 IMMP2L DLX1 BLOC1S1 EFCAB7 GPR137 RPS9 GM2A STAU2 RASA1 NDUFC2-KCTD14 GLI1 MAP3K10 NBEAL2 H4C6 SHISA8 NDUFB7 ZNF432 SPECC1 VPS29 MED8
HCFC1R1 PAK1 ABCA7 ORMDL3 RPL36A-HNRNPH2 PFN2 PSMD12 SNX22 FUT6 USP1 SNAP29 LINC00466 BRWD1-AS1 TSTD2 CEP72 TAF6 NDUFS1 THBS1 NUP62 TGDS PDCD11 DUS3L KLHL12 CCDC39 SUPV3L1
KLHL26 POLDIP3 MAP4K4 CFAP70 DUSP7 CCDC171 CEMP1 C8B ATG2B FBXO43 GTF2B USP8 MTMR9 KLF6 CDC42BPG AP4E1 RNH1 KCTD9 MIR1539 FYN ISG20L2 NEIL1 FNDC3A CTNNAL1 ATP8A1
EIF3J MRPL44 MIR3667HG NIPSNAP3B HS6ST1 SEMA4F TUT4 SHPK NR2F6 PTPRCAP H2AX SARNP TMOD3 PLSCR3 LOC728175 RASIP1 NCK2 WDR48 NBN PLEKHA5 ST3GAL3 NCOR2 OVOL2 ANKRD44 C20orf144
NLRX1 NISCH PER1 LEKR1 NOC4L RBBP4 SFXN4 DBF4 TMEM63B ZNF792 ZSCAN21 NT5C3B ITPR3 DEPDC7 BTBD8 GRK4 IL6ST SURF6 JAK1 TMEM179B AURKA RCBTB2 PPA2 SPNS1 KCNMB4
ERLEC1 CCP110 LFNG CORO7 PIAS1 MIR4734 ZNF544 RRN3P1 MIR3131 MTX3 SYVN1 RPLP1 DLG2 HMGB1 NDUFC2 CDK17 TBC1D15 ZBTB21 BORCS8 DMWD TNFRSF1B SLFN13 HNRNPK ETFA POLR2K
ZFP91-CNTF TPGS2 APOLD1 PRKCZ URGCP-MRPS24 DCAF10 MED28 ADAT3 SMCR8 RAD51C SH3KBP1 WDR3 TOMM34 IRF5 CCDC92 TPCN1 ELL3 NDST2 FOXO3 HSPA2 PMS2P1 HVCN1 TMEM260 TMCC2 UQCC5
GPAM ANKLE2 CIITA UBE4B PRDX2 PRRG4 MOCOS PSME3IP1 RALGAPA2 IQCB1 RASSF2 EXOC8 SMARCAL1 CXADR ZMIZ1 MOXD1 H2AC12 SARAF RPL7 ALOX15P1 CCNK EP300 H3C1 TOP3A APBA3
HEY2 PRDM8 ZFAND2A OPRL1 SLC25A12 TP73 ZNF483 ELP5 TMEM217 KHNYN TRIM24 TBC1D7 DNAJC11 ACTR10 TGM2 PLXDC2 NSL1 NMNAT1 ZFP30 ISCA2 FCMR CCDC93 MAST4 PDK2 KICS2
GPR137B UHRF2 CHTOP CTC1 AP1G1 ZNF619 MXI1 NFKBID SSBP2 LOC155060 AP2A2 FAM174C C1orf115 ZNF169 ZNF517 RPL26 FBL TCEANC2 USP21 ITGAL MACO1 TMEM177 GLB1L MSRA DGKD
LSM10 UBA6 EIF2AK2 NUP42 SNRPA1 ANKRD18A ATP5MK SIRT7 SLC67A1-AS MRFAP1L1 FXN MKNK1 H2BC9 VWC2 DENND4B CNNM2 C16orf86 A4GALT PCBP1-AS1 GOSR2 ETV7 SIRT5 POT1 PPP1R3E IGF2R
NELFA UPF3A ANKIB1 NCBP3 ZNF490 PUS1 IPO8 NDUFA13 MKRN1 MIR663A TFAM TRIM28 GPATCH3 CHPF SYNGR2 TMEM138 ACTR2 RNF135 STX18 MAN1B1 PIK3R6 CNTROB TLCD1 FAAH DEAF1
POLK TM2D2 MGAT5 C5 ADCK1 ACTR1B PTPMT1 NSMCE4A PIK3IP1 SF1 LPXN HIGD2A PLA2G12A MIR142 ANKRD37 XPO4 CEP83 NIPAL2 ESRP2 LOC729970 MIR4672 TMEM255A SIRT6 PGM2L1 PLK4
VPS11 GSAP NT5C DOCK8 RRP1 CPSF6 FAM111A VPS26A THAP1 SEPTIN11 FCHSD1 TBXA2R MRPL47 CCR6 THOC1 RBSN FKBP5 DDOST LOC100289511 MGRN1 NOB1 GAMT PITPNM1 REL CDC40
GPN1 GMEB2 BAG1 TTC17 RPS24 SACK1G JMJD6 SSR2 SMIM29 PLK3 FKBP1A-SDCBP2 CAGE1 MYDGF PRRT2 PSMG3 TMEM38A ZNF324 SH2B3 NEUROG2 STRAP BCL7A GPSM2 RUFY1 ESR2 RBM14-RBM4
MED29 TEX30 TENT5A SLC12A6 SNAPC5 ZNF684 DNASE2 ZFYVE1 LRFN4 SLC39A13 PAXBP1 SOCS2 NNT UBQLN4 TMEM258 TMX4 UCHL5 PIEZO1 TP53I3 SNHG8 RPS23 INTS12 EIF3G DDB2 SLC27A2
MIR3178 INIP LOC100506083 GALNT4 CLIC6 MFSD11 APPL1 PIEZO2 NEDD8-MDP1 GLTPD2 POLR1F APMAP MUC1 TBC1D19 ITSN1 IER5L DLAT TXNDC9 MIR3928 OAZ3 KIF20B ACOX3 MED22 MIR1204 MARCKS
SAMD12-AS1 MCCC1 MAP3K21 ENTPD3-AS1 TMOD2 DALRD3 AIRIM SOCS4 KIF5C ALKBH7 SCRN1 SEMA4G ZNF860 SNORA44 LOC63930 H3C10 MIR191 UMPS ACER2 YBEY UBAC2 MRPS23 PAFAH1B3 NAT10 ZNF14
SLC25A11 TLCD5 PIP5KL1 ANKDD1A VPS53 DUT SEMA3F HELLS TUFM PTTG2 SF3A1 CAMP YY1 B4GALT3 TBC1D13 ADRA2B S100A13 KLHDC9 DHCR24 TMEM191A SELENOK ABLIM2 SLC35B2 GNB1 ARPC5L
TSEN54 SLC39A1 LY75-CD302 TUBA4A HBEGF SMIM15 POLR2A ACAD10 VDAC1 EXOC3 LEPROT LINGO1 UFD1 PPM1H PRMT3 TMEM14C ZBTB45 GDPGP1 WDR53 PDHA1 INPP1 SEC22A PRMT6 STK10 GTF2A1
GPHRA STPG2 CD82 DPP9 CASP9 CLUHP3 DRC8 XPR1 ACER3 PRMT9 BANP ABCC1 SGPP2 MAP7 EEF2K IQGAP3 TMBIM4 PHRF1 PRKX ZNF581 XRN1 MIR2110 FRY NFE2L2 TOP6BL
RRP15 FAM193B YIPF5 CLSTN3 SLC3A2 SLCO4A1 KRIT1 LRP10 ZNF567 CEP290 SNORA21 SORBS1 RWDD1 ZNF527 BAIAP2L2 ZMYM6 ILK AKAP9 CRTC1 CTNNBIP1 PARP9 SPAG9 FAM13B LRRC1 FECH
SYT17 BCAR3 FAM3A ZNF587 MDC1 DDX60 YPEL2 AURKB USP37 JMJD1C MNS1 STK3 AQP11 ALKBH6 HSPA14 ENTPD7 CCDC25 REC8 FUT2 EGR2 ECI2 POLR2J4 CHMP3 VEGFB DOCK11
C3orf18 DYNLT4 CEP152 CBX4 PRPF8 P2RY8 PLEKHA1 LINC00265 UBE2D4 ZNF671 PDIA3 NMD3 CIZ1 ATP7B FCER2 SF3B6 SLC50A1 CCL22 SLC26A8 CDKN2AIP SNHG9 POLM NAPRT RPUSD4 NEU1
GINS1 ACTA2 IL12B TBCD CPEB3 U2SURP SETD9 RAD50 TMEM123 CFL1 DESI1 LRRC59 PAN3-AS1 PAWR SFN BCL2L1 MKS1 HPSE PLEKHF2 LRPPRC MUL1 CRYZL1 TUBA1C SLC29A2 RAD9B
CALM1 GUSBP11 NOA1 RNU12 CAV2 ZNF552 HERPUD2 C6orf62 ROMO1 DNAI4 GOLGA3 SETD2 CCDC186 R3HDM4 ZFP64 STRN NKX3-1 ZNF589 ARFRP1 FBXL12 UGT8 GNAT1 SLC16A11 SNORD104 C4orf36
PANK4 IFNGR2 LOC100132352 TMEM242 KDM1B SH2D2A ZC3H14 PPIL2 HMX2 PRR18 SNORD15A CDKN1A TMED8 S1PR2 UAP1L1 TMEM186 AHDC1 SRSF10 ACOT13 CFAP52 DHCR7 PPP1R12C ZYG11B FADS1 FGFRL1
BRAT1 UPK3A PPP1R35 RAB5A SIGMAR1 SLC17A1 ZNF484 HEXB SMAP1 LYRM4 LOC286190 RFX5 SMIM11 SMURF2 ATP6V1C1 RPL13 EED RPL13A RNF208 TEPSIN NFE2L1 SLC22A5 ADNP TRIM37 ADSS2
FIP1L1 SLC25A45 LAMC1 MANEAL GTF3C2 CBX3 PHLDA1 SELENOH HCG11 RANBP2 TUBGCP3 PGP LRRC8B NSMCE2 WDR87 NCKIPSD EEF1E1 DDRGK1 GOLGA5 GXYLT1 IZUMO4 LOC440028 C6orf89 EPHX2 LUZP6
CCR8 SPOP RAX2 KCNQ5 SYNJ1 MALT1 ID2 IQCH HM13 PLAG1 TNFRSF10A PEX5 ZNF410 AKAP17A TFEB KDM5A ZBTB11 CALR PTPN4 FITM2 CNOT10 FAM110A JMJD4 EOLA2 CARF
H2BC3 TESK2 CCDC88B RPRD1B COX11 POLG TMC4 KLHL2 PPP1R9B SLC35B1 TEDC1 TFRC DNAJC27-AS1 EDC3 MIR4724 TADA2A MYPOP HILPDA ZNF485 CCDC112 SEPTIN2 USP15 RUFY2 NOTCH2NLA TIMM50
STK17A NTN4 SNRPE MRPS26 C9orf43 BTBD10 GAS2L3 PGD HSP90B1 EPOP IL13 BSDC1 WDR37 SNRNP35 ELL2 MIR4727 HROB SLC33A1 SMG5 STK35 CRCP PHGDH DIP2B CCDC148 SKA3
ATP1A1 EMD MAP4K2 SUDS3 SLC29A1 FHIP1A HSD17B7P2 H2BC12 HNRNPR CAMTA1 EIF3D INTS6L MYBBP1A TAF5L LOC646626 MTREX ENC1 R3HDM1 ELK4 UBE2D3 MAP2 KLC2 MSC KAT7 ACY1
DIAPH3 EMX1 MDS2 UNC93B1 ALKAL2 TMBIM6 ATP5MJ RPL38 LEF1 TRIT1 MIR3656 PTGES3 NCAPH ACCS CMC1 ZZZ3 RASSF6 GNG3 GTF2IRD1 POR MIA2 PSMD10 ZDHHC13 SLC35B3 INSR
RBM4B USE1 PRKDC GOLGA2 HUS1 LOC441242 NDUFS4 NME6 ZNF3 ZNF655 NAA80 ERO1A P4HA1 TMEM238 SYMPK FAM168B ILDR1 LCP1 MAPK3 LOC648987 INO80B-WBP1 SDR39U1 SEC24B-AS1 ACTR5 METTL1
TYMSOS TNFAIP1 RNF214 ZNF644 SMIM7 MIR4531 PRDM4 CLMN ZSCAN25 CSRP2 STK25 OLA1 LOC100132111 NEK3 CAND1 FGD6 ZNF791 KRTAP5-8 ZBTB35 CFLAR RCL1 HMOX2 ITGB1BP1 RUVBL1 SMARCA4
ERC2-IT1 PRKAB1 SRSF6 DCAF5 OSBPL7 CYB5D1 CCDC32 NFYB IARS2 TDRD3 TMEM150A HEATR1 TBCC GNG5 ELOC CHD6 TFPT SOCS5 EIF2B1 ALS2 ZHX1-C8orf76 AGAP2 ST13 AAMDC NCR2
SDHAP3 E2F3 BAG4 ZNF41 DCUN1D2 H2AZ2 MRTFB MIR1281 SNORD46 TMEM63C PRELID2 JUP ANXA4 RPL28 UROD PCNA METTL4 FANCL NPRL2 ATR MIR1908 CTBP1-DT DUSP10 APBB3 SMARCC1
FGD2 TSNARE1 MIR3917 MRPL32 JPH1 GGA2 MIR20A MACF1 ATP5MF ZNF252P MIR3199-2 RPS15 NDUFA2 SGCE DHRSX JOSD1 CEP120 ACSL3 CD27 KGD4 NRN1L FUCA1 OVCA2 ABI2 U2AF1L4
NR4A1 LINC00471 WWC1 PRMT5 TIPARP CRBN FAM201A RAB11B MRPL11 TMEM223 BMS1 RNPEP ATF6B MAP3K1 BRCA2 CHKA INPP5E CDC37L1 HPS1 CCDC82 FES B3GAT3 CCDC87 ZNF696 DNAJC17
RNF170 MTG1 GRAMD1A GTF2E1 ST3GAL2 GPS2 SRRT MIR4427 TPD52L2 COQ6 LARP1B BANK1 CLIP2 TEX14 LOC81691 SBNO2 DHRS12 TSEN34 DNAJC3 OAF BIN2 TMEM184C SMG1 DDB1 GGNBP2
NSFL1C ISG20 KBTBD8 CTSC LINC00273 PJVK ANKRD26 C19orf48P PPCS CDNF CEP76 WDR90 FIG4 TMEM41A FAS PAN3 ZNF121 PPP1R8 MIR4523 NUP35 ALG13 SELENOF ZMYND11 KDELR2 TIPRL
SGF29 INO80B MIR4513 SNORD77 TTC39B TMED4 ITGB3BP BPHL TMCO4 HDHD3 VPS37D SLC44A3 MIR320A ZNF438 MIR933 SCARNA2 SPMIP4 ROCK2 WASH2P CYB5A WDCP FDX2 UFM1 NUP93 EEIG2
AP5Z1 CDK1 APLP2 SLC35F2 E2F6 EIF3L GOT1 ZFAT SLC14A1 CDK10 SPEN-AS1 TPX2 ZNF417 WDR20 ARPC5 FDXACB1 TXNRD2 ZSCAN22 SHROOM1 NFS1 CYTIP LBR SACK1F PLEKHF1 VWA1
SRSF4 EPN1 EFHC1 DUSP12 CMC2 PIK3R2 GPX4 ERICH6 RFXAP TMEM214 TRMT6 FBXO27 SERINC5 TRPV2 E2F5 MARCHF8 S1PR1 ASB1 PSMB7 AKR1B1 KPNA3 WDSUB1 TMEM259 TDRD7 TOX4
RBM39 DENND2C SYCE3 PIGH SYNJ2 PRMT7 ABHD18 TOR4A ZNF830 STAM PRPF18 EPHB6 FAM90A1 RFNG HCRT SNAI1 LINC01621 USP36 EPCIP-AS1 ZNF783 COL4A4 POLH RPL17-C18orf32 SLAMF7 BZW1
PIM1 QRICH1 NDUFB5 ADIPOR2 ARMC6 ZNF701 KIF3B TRIP11 DNAJB11 TESPA1 IDUA APOM CCPG1 SEC61A1 PPP2R3C GBA1LP ARK2N MIR7-3 CNOT1 STAT1 FAM53C ZNF510 STK17B MARK3 TNFRSF14
SLAIN1 SYT7 USP7 C10orf95 ZNF575 PSMD5 TMEM51 NUF2 WDR82 STX6 TFAP4 ESYT2 PLEKHM2 HGS AFDN LOC100128573 MIR1470 SLC2A1 HEMK1 DCK ELL SCO2 NEK8 SH3BGRL3 SNRPB2
RPS12 IQSEC1 ERBIN KBTBD4 LARP4 SVIL PEX14 RGS2 SNORA17A MAPKAPK5 AKAP1 ATF7IP KISS1R POLE MX2 USP5 ERP29 GNA12 SAXO2 EXOSC8 ZNF875 EBI3 RNF2 PIK3CD-AS1 UTP23
CAV1 PELI3 MCF2L2 PGPEP1 ADPRH SERTAD1 ELOVL5 BAIAP2L1 USP38 CTNNA1 FMC1 SFXN2 YTHDC2 TRAPPC6A FMNL2 SNX18 WAC DUSP19 TMEM106C LRG1 CYP7B1 POLR3D DAZAP1 SMC3 PGAP1
EGLN2 CROT ANAPC4 UPF3B KCNS3 KPNA5 TRAF6 MC1R NOP14 RPS6 ZFYVE19 TOR3A YPEL5 ZNF518B AP1M2 SIVA1 RNF13 OSCP1 ARHGAP30 SETD4 LOC100130950 CMTM3 CKB DPY19L3 CD72
ZFP1 CGN PPP1R16B PPP3R1 SLC26A4 RANBP1 MIR3187 PRRG2 NLE1 TTI2 TXN IFRD2 STAT4 MRPL3 AFG3L2 UROS BACC1 CYP2U1 TMTC4 TSLIG3B TTF1 THAP10 PTBP1 SMDT1 LYSET
KCTD12 GPR157 KIFC2 USP9X LPGAT1 LRCH3 TSLIG1 MFAP3 TSSC4 FHIP1B USP45 GLUD1 CDKL2 KLHL42 CKAP5 GRHL3 NDUFAF1 NEDD1 GRTP1 ANKAR C15orf61 ANKRD24 LARS2 ARL2 ZFR
CUL1 DDX5 KCNMB1 ZNF621 PIGO KLLN AUNIP AP3B1 CFDP1 CIRBP-AS1 DPF1 EIF4EBP1 BLTP3A CHURC1-FNTB VASH1 PIK3R1 CYRIB INPPL1 SLC7A6 GATD1 ECHDC3 OAS3 HNRNPLL COX10 PABPC1L
KIAA1958 LGALS8-AS1 CD22 ATP5F1E STK33 PEDS1-UBE2V1 BRD9 SLC25A32 KDM4A DCUN1D4 ALDH3B1 POLQ COL4A3 XPO6 CD300A EMC7 RBM22 IL17C PLD1 RIMS2 ACTMAP USP35 LRP6 MIR4688 PDLIM5
MIR4738 TMEM109 MIR4674 LINC00339 PDSS2 HS2ST1 KLHL18 MTRF1L SNRPD2 SETD1A CIPC TEX264 MINK1 MVK MGME1 WDR62 COQ8B B4GALT4 MAPKAPK5-AS1 RCOR3 KLHL17 GABPB2 RPL36A SPCS1 FYCO1
PHF12 CTU2 CDC20 SLC9D1 SEC14L5 CPSF1 ZNF649 NHLRC2 THAP11 MVB12A ACO1 UQCRH CYP46A1 TACC3 CZIB GAS5 LOC100289495 CUL2 RIN1 CARD11 OGDH SERPINB8 PLEKHG7 TM2D1 NOSIP
FARS2 GTPBP10 STX8 SCAMP5 ZNF763 ANAPC5 UBR5 SH2D3A MIR4767 ISOC1 ANAPC16 LIG1 MIF ARHGAP15 TSTD1 RPL10A ACAP3 GEN1 CREBZF DFFA FRMD8 FAM229B ANXA11 CARMIL1 HIBCH
TRNAU1AP MAPK9 ATP1B1 RTEL1 NUDCD2 ERO1B RER1 GRWD1 TESMIN RFC2 SNX11 SNORD101 CRYZ LDHB CDC25B CD164 MACROD1 TTYH3 SCNN1G CEP162 UBLCP1 APEX2 COPG1 ALOXE3 SMCO4
SIPA1 LOC339807 FLYWCH1 THEM6 RAPGEF5 ABCC3 HLA-L SGK1 CDCA3 PCNP SLC15A3 CAB39L OSGEP MAGEF1 TUBGCP6 GRAMD1C USP20 PRKCH LINC02908 NCOA3 NDFIP1 CEBPD RINL CSRNP2 MEIG1
FLYWCH2 BMP8B KATNA1 MAGED1 MDN1 POLRMT RASL11A EXTL2 FOXK2 FBN1 GUCD1 ICOSLG CCNE1 FKTN GPS1 MTF2 IRF6 PPIG LGALS3 ELP2 RAB3D RBM38 ATG101 SEPTIN7 RNF126
NBPF15 HECW2 DPYD TRIM52 EMC8 CABLES1 ABCA17P NLK LOC100499194 DMTF1 PFN1 ZNF44 APAF1 PMPCA CHMP1B TPT1 PTK6 WDR70 FOXN2 TGOLN2 CDRT15P3 NDUFA3 ITSN2 NAMPT VMA12
PEX16 CHD2 ECD RAB7A PHKG2 H3C7 RALGPS1 SLC25A44 ANKRD28 ALG6 FBXO15 INCA1 TK2 C8orf76 P3H1 VAMP2 DPH7 LUC7L2 ERG28 LSM6 KEAP1 REX1BD PSMB2 CTBP1 JPT1
DARS1 ADGRF3 FGA ZNF672 CACYBP STT3A VWA8 ADGRE5 SLC7A4 FAH UBA2 TKFC DOLPP1 NSUN4 RPAP1 TMEM102 HID1 NT5DC1 PTGES2 ZDHHC1 TRAPPC6B LINC01547 RBL1 RAC3 RBM47
NDUFS6 TET2 PRORP ZNFX1 BCL7B IBA57 CACUL1 DNAJC22 FAM114A2 ELOVL6 CENPI MAN2A2 MON1A GSK3A APC ARMC9 KAT5 TMEM141 NOC2L MKRN2 SENP2 PRDX1 ITFG2 TIFA PIK3R3
LBH EHD4 SUN1 LANCL2 RWDD2A CNEP1R1 EIF4E PAH ZDHHC4 MON1B ZNF101 SLC15A4 IRF3 H3C11 GDAP1 FKBP1A DUSP1 CAST GRB7 C4orf46 RAB21 INGX ZNF764 NAA38 GUK1
TMEM97 SAA1 MIR3189 SLC9A7 RNF145 C8G NR2C2AP ATP5F1B PDIA6 RAC2 MFSD2A UBXN11 MLXIP CRLF3 PYROXD1 LOC100288069 FBXO28 RAD23B VWCE KLHL23 DHX8 PLCL2 CEP112 PRR15 SRSF7
ARPP19 PROSER1 ZMAT3 NR3C2 ZNF180 ETV5 DUSP4 NECAP2 TUT7 FEN1 HMGCL LRATD2 SPI1 LEMD2 C19orf53 ZNF652 DAAM1 AARS1 INSM2 TRUB2 ODC1 LYSMD1 CREG1 DCAF17 FKBP7
GPD1L BCL2L2-PABPN1 CCDC107 SEC11C SERF2 CXXC1 ACYP1 PCSK7 GALT DESI2 ADK TRABD RBM19 CHMP6 PIK3CD ZDHHC14 MASTL ZNF341 INO80E PNPLA6 BCRP2 NCK1 ANXA2R DCPH1 SRFBP1
